Organism: Homo sapiens
Source: Enrichr library BioPlex 2017
Set type: proteins that physically interact with the named protein or belong to its complex
Resource: http://bioplex.hms.harvard.edu/

Genes (39):
ATP9A, BNIP1, CDR2, CENPH, COG6, CORO1A, EHBP1, EXOC7, FGF8, HOMER1, HOMER2, HOMER3, HOOK3, HSBP1, IFT172, IFT20, IFT22, IFT38, IFT46, IFT52, IFT54, IFT56, IFT70A, IFT70B, IFT74,
IFT80, IFT81, IFT88, KNSTRN, NEDD1, POC1A, RABEP2, SGF29, SLC9D1, SPAG5, STX18, SYNE1, TRAF7, TRPM4

Gene set: IFT57
